craniofaciocardiohepatic syndrome
Mus musculus, Alliance of Genome Resources disease annotations

A syndrome characterized by orofacial clefting, congenital heart disease, tall stature with variable dysmorphic features, gastrointestinal involvement, and developmental delay that has material basis in heterozygous mutation in the AMOTL1 gene on chromosome 11q21.

Identifier: DOID:0070791
Synonyms: CFCHS
Parent terms: is a orofacial cleft; is a autosomal dominant disease; is a congenital heart disease; is a liver disease
Evidence codes: IEA electronic annotation

Associated genes (1):
- Amotl1 (angiomotin-like 1): implicated via orthology, IEA based on AMOTL1 (Hsa)
